PEX11G (Homo sapiens): relations recorded in curated interaction databases

PEX11G interacts with AQP6 (IntAct/BioGRID) [PMID 32296183]; CREB3 (IntAct) [PMID 31515488]; ERGIC3 (IntAct/BioGRID) [PMID 32296183]; FIS1 (IntAct/BioGRID) [PMID 20826455]; KCNJ6 (IntAct/BioGRID) [PMID 32296183]; PEX11A (IntAct/BioGRID) [PMID 20826455]; PEX11B (IntAct/BioGRID) [PMID 20826455]; TMEM14B (IntAct/BioGRID) [PMID 32296183]; TMEM86B (IntAct/BioGRID) [PMID 32296183].